Organism: Homo sapiens
Source: GenCC gene-disease validity submissions

Genes (1):
- CSF2RB (colony stimulating factor 2 receptor subunit beta): moderate (autosomal recessive, Ambry Genetics); definitive (autosomal recessive, ClinGen) PMID:9410898 PMID:21075760; limited (autosomal recessive, Labcorp Genetics (formerly Invitae)) PMID:21075760 PMID:21205713

Disease: surfactant metabolism dysfunction, pulmonary, 5
Identifier: MONDO:0013712
